# nuclear type mitochondrial complex I deficiency 28

Organism: Xenopus tropicalis
Source: Alliance of Genome Resources disease annotations
Evidence codes: IEA electronic annotation

A nuclear type mitochondrial complex I deficiency that has material basis in homozygous or compound heterozygous mutation in the NDUFA13 gene on chromosome 19p13.11.

Associated genes (1):
- ndufa13 (NADH:ubiquinone oxidoreductase subunit A13): implicated via orthology, IEA based on NDUFA13 (Hsa)

Identifier: DOID:0112095
Synonyms: MC1DN28
Parent terms: is a autosomal recessive disease; is a nuclear type mitochondrial complex I deficiency
